GO term: DNA synthesis involved in UV-damage excision repair
Species: Candida albicans SC5314
Database: Gene Ontology annotations
Description: Any DNA synthesis that is involved in UV-damage excision repair.
Identifier: GO:1904161
Synonyms: DNA synthesis involved in UV-damaged DNA endonuclease-dependent excision repair; DNA synthesis involved in UVDE-dependent excision repair; DNA synthesis involved in UVER
Parent terms: is a DNA synthesis involved in DNA repair; part of UV-damage excision repair
Aspect: biological process
Evidence codes: IBA biological aspect of ancestor; IEA electronic annotation

Genes annotated directly (3):
- HYS2 (DNA-directed DNA polymerase delta subunit): acts upstream of or within, IEA
- POL3 (DNA-directed DNA polymerase delta): acts upstream of or within, IEA
- POL32 (DNA polymerase delta subunit): involved in, IBA
